macrophage differentiation
Homo sapiens, Harmonizome dataset GO Biological Process Annotations 2025

The process in which a relatively unspecialized monocyte acquires the specialized features of a macrophage. (Gene Ontology, GO_0030225)

Link: http://amigo.geneontology.org/amigo/term/GO:0030225
Set type: biological process
Association: gene-biological process associations from curated gene annotations
Measurement: association by literature curation

Genes (25):
- CSF2 (colony stimulating factor 2)
- CD4 (CD4 molecule)
- NPM1 (nucleophosmin 1)
- CASP8 (caspase 8)
- SIRT1 (sirtuin 1)
- IFNG (interferon gamma)
- CSF1 (colony stimulating factor 1)
- IL33 (interleukin 33)
- CFLAR (CASP8 and FADD like apoptosis regulator)
- BMP4 (bone morphogenetic protein 4)
- UCP2 (uncoupling protein 2)
- VEGFA (vascular endothelial growth factor A)
- CDC42 (cell division cycle 42)
- CSF1R (colony stimulating factor 1 receptor)
- PARP1 (poly(ADP-ribose) polymerase 1)
- IL33R (interleukin 33 receptor)
- GATA3 (GATA binding protein 3)
- SOCS1 (suppressor of cytokine signaling 1)
- HLA-DRB1 (major histocompatibility complex, class II, DR beta 1)
- IL31RA (interleukin 31 receptor A)
- QKI (QKI, KH domain containing RNA binding)
- LIF (LIF interleukin 6 family cytokine)
- MMP9 (matrix metallopeptidase 9)
- IL15 (interleukin 15)
- ARID3C (AT-rich interaction domain 3C)
